Organism: Homo sapiens
Source: miEAA, NPInter mature

microRNAs (17):
- hsa-miR-204-5p
- hsa-miR-643
- hsa-miR-21-3p
- hsa-miR-551b-3p
- hsa-miR-570-3p
- hsa-miR-211-5p
- hsa-miR-568
- hsa-miR-4263
- hsa-miR-4312
- hsa-miR-1912-3p
- hsa-miR-938
- hsa-miR-675-3p
- hsa-miR-590-3p
- hsa-miR-9-3p
- hsa-miR-623
- hsa-miR-3149
- hsa-miR-377-3p

microRNA set: FAM136A
